# negative regulation of Golgi to plasma membrane protein transport

Organism: Xenopus tropicalis
Source: Gene Ontology annotations
Aspect: biological process
Evidence codes: IBA biological aspect of ancestor

Any process that stops, prevents, or reduces the frequency, rate or extent of the transport of proteins from the Golgi to the plasma membrane.

Genes annotated directly (2):
- lypla1 (lysophospholipase 1): involved in, IBA
- lyplal1 (lysophospholipase-like 1): involved in, IBA

Identifier: GO:0042997
Synonyms: down regulation of Golgi to plasma membrane protein transport; down-regulation of Golgi to plasma membrane protein transport; downregulation of Golgi to plasma membrane protein transport
Parent terms: is a regulation of Golgi to plasma membrane protein transport; is a negative regulation of protein transport; is a negative regulation of protein localization to plasma membrane
Regulates: negatively regulates Golgi to plasma membrane protein transport
